p27kip1
Homo sapiens, Harmonizome dataset GeneRIF Biological Term Annotations

Set type: biological term
Association: gene-biological term associations from literature-supported statements describing functions of genes
Measurement: association by literature curation

Genes (157):
SOX5 USP19 TIMP1 TGFB1 JAK3 PARP1 KIF14 FOXA1 MIR221 TYMP TGFBR2 FGF2 STK11 TERT PTGS2 CDKN2A SRC GRB2 FOXO4 NOTCH1 CASP3 HNRNPC RPS6KB1 CFL1 WWP1
PTEN DDB1 KDR KMT2A IGF1 BIRC5 MIR200B PIM2 LAMTOR1 PIK3CG RHOA CCNE1 WDR6 F2 PIM1 JAK2 CDKN1C MKI67 ICOSLG PRKCA TXN CDK1 KDM2A CCNA2 RELB
GSK3B CDX2 CD28 KRAS COPS5 ESR1 CDK2 MAPK8 PIN1 NFKBIA BRAF BMP1 DKC1 CELF1 IL16 PIM3 HSPA8 CCND1 CUL4B RPS13 CCNG1 CDKN1B HINT1 ERBB2 MIF
CDKN2B IRF1 MMP14 ID1 TRIP6 CKS1B GFER HIPK2 RB1 MYC TXNIP SP1 CSNK2A1 MRPL41 PTK2 PSMD9 PSMB1 ITGB1 STAT6 MIR367 MIR22 WIF1 EGFR TP53 ATR
CDC34 KIT GSK3A MIR302A JUN F3 CUL4A KRT19 IL11 SPDYA CKS2 HTN3 ABCB1 MIR122 NOTCH2 PRMT5 WNT10B XPO1 PRKG1 DAG1 CSF3 RNF123 RND3 FOS FOXO3
FOXM1 VDR RCHY1 MCM7 MIR222 RNF7 PFN1 CDK4 NKX3-1 BRCA1 TBXT TM4SF5 RELA YWHAQ CDKN1A AKT1 E2F1 PGR LEF1 STAT5B STAT1 FOXO1 SKP2 CDH1 CCN2
RUNX2 IFNG TWIST1 CDKN2C RAC1 CUL1 FBXO5
